dilated cardiomyopathy 1P
Xenopus laevis, Alliance of Genome Resources disease annotations

A dilated cardiomyopathy that has material basis in mutation in the PLN gene on chromosome 6q22.

Identifier: DOID:0110439
Synonyms: CMD1P
Parent terms: is a monogenic disease; is a dilated cardiomyopathy
Evidence codes: IEA electronic annotation

Associated genes (2):
- pln.L (phospholamban L homeolog): implicated via orthology, IEA based on PLN (Hsa)
- pln.S (phospholamban S homeolog): implicated via orthology, IEA based on PLN (Hsa)
